ERMAP
Homo sapiens, miEAA, miRTarBase mature

microRNAs (4):
hsa-miR-3199 hsa-miR-365a-5p hsa-miR-365b-5p hsa-miR-8052
